ZNF664 (zinc finger protein 664)
Homo sapiens, ChEA3 tissue library, osteoblast

Content: genes co-expressed with the factor in samples of this tissue

Co-expressed genes (300):
OLFML1, KCND3, USP25, BMS1P3, GALNT1, GHR, CDC50B, C11orf87, RP11-96C23.11, RANBP9, NEO1, IGFBP5, ZC3H12B, CAMK1D, KIF28P, PLCE1, FLRT3, PRKD3, ARHGAP21, ZIC4, MEGF9, CNTNAP2, SCML2P2, RP11-266L9.6, TMEM50A,
SLC2A12, MID1, EYA4, RCAN2, OLFML2A, MDFIC, ADCY2, SESTD1, FGF7, MYLIP, DOK6, AUTS2, CHRD, FRMD4B, MN1, INSYN1, TEAD1, RSPO2, ALDH3A2, PRRX1, UBTD2, NAB1, HDAC4, RBMS1, CYYR1,
FOXC1, ST6GALNAC2, COL14A1, SLC12A1, ALCAM, CA6, RCBTB2, SLC23A2, PGAP1, AHCYL2, TGM5, SLC5A9, ROCK2, ZNF704, PLEKHG4, FAM8A1, TMOD3, MDGA1, KLF3, RP11-266L9.3, HLF, FAT4, TLL2, ITGBL1, CCNI,
ECRG4, RAB30, PTPRG, SLC30A1, PEAK1, DNAH10OS, RAET1E, TFAMP1, KAZN, TIMP2, VPS36, MLXIPL, ECM2, ANO2, SNX21, ADD3, MYLK4, PLPP3, TMEM170B, PIGK, MFAP5, EMC2, THEM5, MBP, FGF18,
LEPR, SLC4A4, TRABD2B, SLC30A4, TRAM1, GABPA, GUCY1B1, TNXB, FXYD1, HEATR5A, SLC1A7, JAKMIP3, ANK2, PAX1, PALM, DNAH10, NPR3, FGF9, C6orf89, PER3, IGF1R, GMDS, ZIC1, CYBRD1, ADAMTS3,
SEC22C, ZNF621, SMIM14, FBXW2, PLCL1, SESN3, IGF1, CROT, TMOD2, NEK1, RP11-214K3.5, PDE5A, GLIS2, CMKLR1, RP11-795F19.5, KIAA0232, ZMAT1, ZNF10, HGSNAT, CEP68, ARHGAP23, ZBED3, CCPG1, CYP2U1, HMCN1,
SERAC1, KLHL13, ZMYND11, ULK2, VWA5A, LATS1, ZNF655, NGEF, FAM107B, OVGP1, CPA1, CCDC39, SLC38A2, SERPINI1, PROSER2, MROH8, SIK2, SENP7, RP11-73B2.6, FBXL7, FGF14, ZMAT3, AMACR, TMEM50B, NAALADL2,
BMPR1A, OR2C3, LAMP5, WASL, KLF4, LMBRD1, ARHGAP28, ARL6IP5, FAM20B, GMNC, TNRC6C, RP11-141C7.2, SGMS1, SAV1, KIAA1217, ARHGAP5, RASSF2, RIMKLB, CACNA2D3, ARHGEF12, FBN1, DAPK1, RP11-310H4.6, FAM13B, INSRR,
SYBU, SETBP1, SOX6, ZNF501, SULF2, RNF13, SCCPDH, ACOT12, LATS2, GAB1, TMEM168, LURAP1L, PCDHB13, OMD, GTF2I, SGMS2, RALGPS1, HMGB3P20, ERCC6, SIPA1L2, NHLRC2, NANOS1, RNASEL, NPNT, FZD7,
ANXA9, SOS2, PTPN21, CPO, PRDM6, METTL14, KRAS, SIPA1L1, GPR37, KLHDC9, CTD-2623N2.3, AHNAK, FSTL1, ELK4, FOXP2, ADSS2, ZNF521, CNTNAP5, STK17A, EPHX1, ZNF302, LRRC8D, PREPL, DPP8, ZNF615,
CYP4X1, TOX, RALGAPB, WDR35, ZFP28, RBP5, ARHGEF10, GPR78, GPR20, PCDHGB7, PHKB, MYO6, SLC35G1, PEBP4, DCAF17, INPP4A, FBXO11, TSSK4, SLC35A1, PAFAH1B1, AMZ2P1, DAG1, UBXN4, MYO5B, CHPT1,
ZNF181, C5, KDM1B, ZNF592, GNAL, CRTC3, LPGAT1, PPM1A, FHL1, PABIR1, SSUH2, RAPH1, VN1R83P, PSD2, ZFP3, JAM3, SPTLC3, ACSBG2, FNBP1, ADIRF, IL11RA, MAN2A1, DDAH2, CGGBP1, TNS4
